hsa-miR-10a-5p (part 2 of 2)
Homo sapiens, DIANA-TarBase v9

Targets supported by HITS-CLIP, continued:
SH3BGRL, SH3BP1, SH3BP2, SH3GLB1, SH3PXD2A, SH3RF1, SHC1, SHC3, SIK2, SIK3, SIMC1, SINHCAF, SIPA1L1, SIPA1L2, SIRT5, SIX5, SKIL, SLAIN2, SLAMF7, SLC12A2, SLC12A4, SLC15A2, SLC15A4, SLC17A9, SLC19A2,
SLC1A5, SLC25A13, SLC25A15, SLC25A20, SLC25A24, SLC25A39, SLC25A44, SLC25A46, SLC25A5, SLC26A2, SLC27A4, SLC29A4, SLC2A3, SLC30A1, SLC30A4, SLC30A5, SLC30A6, SLC31A1, SLC31A2, SLC35A4, SLC35B1, SLC35E1, SLC37A1, SLC38A12, SLC38A9,
SLC3A2, SLC40A1, SLC43A3, SLC44A2, SLC45A3, SLC45A4, SLC4A5, SLC5A5, SLC71A1, SLC7A6, SLC9A6, SLC9A7, SLC9B2, SLCO5A1, SLF2, SLFNL1, SLIT2, SLITRK5, SLITRK6, SLMAP, SLU7, SMAD1, SMAD5, SMAP1, SMARCA2,
SMARCA4, SMARCA5, SMARCC1, SMC2, SMC4, SMCHD1, SMNDC1, SMOC1, SMTNL2, SMURF1, SNAPC1, SNW1, SNX10, SNX12, SNX14, SNX18, SNX33, SOAT1, SON, SOX11, SOX12, SP1, SP4, SPAG9, SPAST,
SPCS1, SPG21, SPNS1, SPOCK1, SPOUT1, SPPL3, SPRED1, SPRTN, SPRY2, SPRY4, SPRYD7, SPTAN1, SRGAP1, SRP54, SRP72, SRPK2, SRSF10, SRSF4, SS18, SS18L1, SSBP2, SSR3, SSR4, SSTR1, SSTR3,
SSX2IP, ST14, ST6GAL1, STAB1, STAM, STARD4, STAT5B, STBD1, STC1, STIL, STIP1, STON2, STX5, STYX, SUCLA2, SUCLG1, SUDS3, SUGP2, SULF2, SUN1, SUPT16H, SUPT5H, SUV39H1, SUZ12, SYK,
SYNE2, SYNGAP1, SYNJ2BP, SYNJ2BP-COX16, SYNPR, SYNRG, SYPL1, SYT4, TACC2, TACSTD2, TAF1, TAF3, TAGLN2, TANC1, TANC2, TANGO6, TANK, TARS1, TASOR2, TAX1BP3, TBC1D15, TBC1D22B, TBC1D30, TBC1D9, TBL1XR1,
TBP, TCAF1, TCEA1, TCF4, TCTA, TEAD3, TECTA, TEF, TELO2, TENM2, TENM3, TENT4B, TEP1, TET1, TET3, TFIP11, TGFBI, TGFBR1, TGIF1, TGS1, THADA, THAP4, THBD, THRAP3, TIA1,
TIAL1, TIMM8A, TIMP3, TJAP1, TK1, TLK1, TLNRD1, TM9SF2, TM9SF3, TMBIM4, TMC4, TMCC2, TMED7, TMEM109, TMEM120A, TMEM120B, TMEM121B, TMEM131, TMEM150A, TMEM167B, TMEM168, TMEM170B, TMEM185A, TMEM185B, TMEM250,
TMEM259, TMEM276, TMEM87B, TMT1A, TMTC3, TMUB1, TMUB2, TMX2-CTNND1, TMX3, TNFRSF10B, TNKS2, TNPO3, TNS3, TOGARAM1, TOLLIP, TOP1, TOP2A, TPCN2, TRAF7, TRAK2, TRAM1, TRAM2, TRAPPC1, TRAPPC11, TRAPPC3,
TRAPPC8, TRHDE, TRIM24, TRIM33, TRIM39-RPP21, TRIM44, TRIM50, TRIM8, TRIP10, TRMT2A, TRPM7, TRPS1, TSC2, TSGA10, TSPAN9, TTBK2, TTC39B, TTC7B, TTF2, TTN, TTYH3, TUBB4B, TUBGCP5, TXN2, TXNDC11,
TXNRD3, UAP1, UAP1L1, UBA2, UBA6, UBE2D2, UBE2H, UBE2Q2, UBE3C, UBE4B, UBL4A, UBP1, UBQLN4, UBR4, UBTD2, UBXN6, UCK2, UGDH, UHMK1, UMPS, UNC119B, URB1, USF3, USO1, USP1,
USP12, USP13, USP15, USP24, USP32, USP33, USP34, USP37, USP40, USP42, USP47, USP5, USP51, USP8, USP9X, UST, UTP15, UTRN, UVSSA, UXS1, VANGL1, VAT1, VAV3, VCPIP1, VDAC1,
VDAC2, VEGFA, VEZT, VIM, VKORC1L1, VPS13A, VPS13D, VPS25, VPS29, VPS4B, VWA8, WASF2, WASHC5, WASL, WBP1, WDCP, WDFY3, WDR1, WDR11, WDR33, WDR46, WDR47, WDR5, WDR62, WDR74,
WDR77, WIPF1, WIPF2, WIZ, WLS, WNT5A, WSB1, WSB2, WTAP, WWC2, XIRP1, XPC, XPNPEP3, XPO5, XPO6, XPO7, XPOT, XPR1, XRN1, XXYLT1, YBX3, YEATS4, YIPF5, YLPM1, YOD1,
YTHDC1, YWHAZ, ZBTB10, ZBTB14, ZBTB16, ZBTB18, ZBTB21, ZBTB22, ZBTB37, ZBTB39, ZBTB41, ZBTB42, ZBTB45, ZBTB7A, ZC3H13, ZC3H18, ZC3H4, ZCCHC14, ZCCHC24, ZCCHC3, ZDBF2, ZDHHC12, ZDHHC17, ZDHHC21, ZDHHC23,
ZEB2, ZFAND3, ZFAND5, ZFAND6, ZFC3H1, ZFP91-CNTF, ZFPM1, ZMIZ1, ZMYM3, ZMYM6, ZNF134, ZNF148, ZNF16, ZNF2, ZNF202, ZNF22, ZNF24, ZNF264, ZNF274, ZNF275, ZNF276, ZNF280B, ZNF282, ZNF445, ZNF462,
ZNF507, ZNF511, ZNF511-PRAP1, ZNF548, ZNF608, ZNF664, ZNF691, ZNF696, ZNF70, ZNF703, ZNF711, ZNF770, ZNF778, ZNF780B, ZNF792, ZNF805, ZNF827, ZZEF1, ZZZ3

Targets supported by HITS-CLIP, Luciferase Reporter Assay, PAR-CLIP, Western Blot, qPCR (1):
SRSF1

Targets supported by HITS-CLIP, PAR-CLIP (577):
AAR2 ABHD4 ACLY ACTB ADCY9 ADGRE5 ADNP ADNP2 ADRM1 AEN AFF1 AFF4 AGGF1 AGO3 AHNAK AKAP9 AKIRIN1 ALDH1A3 ALG2 ALS2 AMOTL1 ANKHD1-EIF4EBP3 ANKRD11 ANKRD13A ANKRD40
ANKRD52 ANKS1A ANXA7 ARHGAP12 ARHGAP35 ARIH2 ASH1L ASXL1 ATF5 ATF6B ATG9A ATN1 ATP11A ATP5F1A ATP6V0A1 ATRN AUP1 AXL B4GALNT1 B4GAT1 BAG3 BAG6 BAZ1B BAZ2A BBX
BCL2 BCL2L1 BCL6 BCLAF1 BIRC6 BMPR2 BRPF3 BRWD1 BTG2 BUB3 CALM3 CAMK2G CANX CASP6 CAV1 CBLL1 CCAR1 CCDC97 CCNA2 CCND1 CCND2 CCT3 CCT6A CDC27 CDCP1
CDH1 CDK12 CDKN1A CELF1 CHD2 CHD3 CHD7 CLCF1 CLIC4 CLTC CMSS1 CNOT6 CNP COL1A1 CORO1C CPEB3 CPSF3 CPSF6 CRKL CRTC1 CS CSF1 CSTF2T CSTPP1 CTDSP2
CTNNB1 CTPS1 CTSD CUL3 CYLD DAG1 DCLRE1B DDR1 DDX17 DDX39B DGAT1 DHCR24 DHX15 DICER1 DLD DMPK DNM2 DPP9 DSP DSTYK DUSP2 DUSP6 DYNC1H1 DYNC1LI2 DYNLL2
ECPAS EDC3 EEF2 EFHD2 EHD1 EIF3A EIF3F EIF3G EIF4B EIF4G1 EIF4G3 ELAVL1 ELOVL5 ENSA ENSG00000251357 ENSG00000260836 ENSG00000282988 ENSG00000284292 EP300 EPHA2 ERBIN ESPL1 EWSR1 FAM168A FAM219A
FAM222B FAM234A FAT1 FBRS FBXO30 FEM1B FLII FLNA FLNB FLNC FN1 FN3KRP FOSL2 FOXJ3 FOXK1 FOXM1 FOXO3 FRYL FUS FXR2 GATA3 GATA6 GBF1 GFPT1 GIGYF1
GIT1 GLI3 GNB1 GNL1 GOLGA2 GOLGA3 GOLGB1 GPATCH2L GPC1 GPCPD1 GPR107 GRAMD1B GRK2 GSPT1 GSR H2AC11 H2AC13 H2AC15 H2AC6 HAT1 HCFC1 HECTD1 HEXIM1 HIP1R HIPK1
HIPK3 HM13 HNRNPA2B1 HNRNPDL HNRNPF HNRNPK HNRNPM HOXB13 HSD3B7 HSP90AB1 HSP90B1 HSPA4 HSPA9 HSPD1 HSPG2 HTT HUWE1 HYOU1 IARS1 IDE IER3 IER3IP1 IGBP1 IGF1R IGF2BP2
IGF2R ILF3 ILRUN INO80D IPO5 IRS2 ITGB4 ITPRID2 JADE1 JADE2 JKAMP JPT2 JUN KAZN KBTBD6 KBTBD7 KDM6B KHNYN KHSRP KLC2 KLF5 KLHL18 KLHL29 KLHL7 KMT2A
KMT2D KPNA5 KRT8 KYAT1 LARP1 LCLAT1 LCOR LDLR LMNA LOC128125822 LRP10 LRRC59 LRRC8A LRRC8D LSM4 LUC7L2 MAGED2 MAN2A2 MAP3K3 MAP7D3 MAPK1 MAPKAP1 MARCKS MAT2A MAVS
MAZ MBTPS1 MCM3 MCM5 MED13L MED26 MGAT2 MIEN1 MKI67 MKNK2 MLEC MLLT1 MNAT1 MOB1A MT-CO3 MT-ND1 MTMR12 MTMR3 MTMR4 MTOR MTPN MTSS2 MTUS1 MUC6 MYH9
MYO1C MYO1D MYO5A NAA50 NACC1 NADK2 NAP1L1 NBEAL2 NCLN NCOA2 NDUFA6 NELFCD NFAT5 NFIC NFIX NKX3-1 NLGN2 NMT2 NOP14 NOTCH2 NPEPPS NR1D2 NR1H2 NR2C2 NRAS
NRBF2 NRIP1 NRM NRP1 NSD1 NT5E NUMB NUP188 NUP205 NUP210 NUSAP1 NXPH4 OAS3 OGT OSBPL9 PAFAH1B1 PALLD PALM PALM2AKAP2 PANK2 PAPOLA PATJ PDIA3 PDPR PEDS1
PEG10 PES1 PFKP PGAM5 PHAX PHC2 PIEZO1 PIM3 PIP5K1A PJA2 PKD1 PKM PLCG1 PLEC PLOD2 POLR2C POMP POP7 PPIF PPM1D PPP1R10 PPP1R37 PPP4R2 PPP6C PPP6R2
PRDX6 PRKACA PRMT2IP PRPF19 PRPF8 PRR12 PRR14L PRRC2A PSMC3 PSMD8 PTK2B PTPA PTPRF PURA PURB PXDN QRICH1 QSER1 QSOX1 RAB11FIP2 RAC1 RACK1 RAI1 RAP2C RAPGEF1
RAPGEF2 RAVER2 RBM12 RBM12B RBM17 RBSN RECQL4 RHOT2 RIF1 RNF168 RNF7 RO60 RPA1 RPL32 RPLP0 RPSA RREB1 SACK1G SAMD4B SAV1 SBF2 SCAF11 SCAMP5 SCAP SCARB2
SCD SCRIB SDC4 SEC16A SEC23IP SEC61A1 SELENON SEMA4F SERPINH1 SESN3 SETD1A SETD5 SETX SF1 SF3A1 SF3B1 SF3B3 SF3B4 SGPL1 SH2B1 SHB SHROOM3 SIDT2 SIPA1L3 SLC15A3
SLC25A1 SLC25A25 SLC2A1 SLC35A2 SLC35F6 SLC38A1 SLC38A2 SLC7A5 SLFN5 SMC1A SMCR8 SMG1 SND1 SNRNP200 SNTB2 SNX27 SNX4 SNX8 SOBP SOCS5 SOCS7 SORT1 SOX4 SPTBN1 SPTY2D1
SRCAP SREBF2 SRPK1 SRSF11 SSH2 SSRP1 STARD3 STAT3 STC2 STOML2 STRN SUMF2 SURF4 SUSD6 SYMPK TADA2B TAF5L TAOK1 TBX3 TCTN3 TEAD1 TET2 TGFBR2 TGOLN2 THBS1
TIMM10B TIMM17B TJP1 TLE5 TLN1 TMEM164 TMEM245 TMEM97 TNK2 TNRC18 TNRC6B TNRC6C TNS1 TOB2 TOP2B TP53INP1 TPP2 TPX2 TRAPPC12 TRIB1 TRIM2 TRIM56 TRIO TRIP12 TSC22D2
TSN TSPAN33 TTLL4 TULP4 TUT1 TXLNA TXNDC5 U2AF2 UBA1 UBE2E1 UBE2K UBE2Q1 UBE2Z UBN1 UBR3 UBR5 UBXN7 UGCG ULK1 UNKL URB2 USP19 USP46 UTP25 VCP
VIRMA VMP1 WAPL WDR3 WDR6 WDR75 WNK1 XPO1 YWHAE YWHAQ ZBTB34 ZBTB43 ZBTB7B ZC3H14 ZFP36L1 ZFP91 ZFX ZFYVE1 ZNF121 ZNF207 ZNF281 ZNF292 ZNF317 ZNF469 ZNF512B
ZNF644 ZSCAN29

Targets supported by HITS-CLIP, PAR-CLIP, RNA-Seq (10):
- TNPO1 (transportin 1)
- BPNT2 (3'(2'), 5'-bisphosphate nucleotidase 2)
- ZNF367 (zinc finger protein 367)
- RC3H2 (ring finger and CCCH-type domains 2)
- P4HB (prolyl 4-hydroxylase subunit beta)
- MAP1B (microtubule associated protein 1B)
- LRRC8B (leucine rich repeat containing 8 VRAC subunit B)
- KRT80 (keratin 80)
- E2F7 (E2F transcription factor 7)
- CBX5 (chromobox 5)

Targets supported by HITS-CLIP, PAR-CLIP, qCLASH (3):
- FAM120A (family with sequence similarity 120 member A)
- GAPDH (glyceraldehyde-3-phosphate dehydrogenase)
- NOP56 (NOP56 ribonucleoprotein)

Targets supported by HITS-CLIP, RNA-Seq (15):
- ANLN (anillin, actin binding protein)
- CPT1A (carnitine palmitoyltransferase 1A)
- CREBL2 (cAMP responsive element binding protein like 2)
- CYBRD1 (cytochrome b reductase 1)
- GALNT1 (polypeptide N-acetylgalactosaminyltransferase 1)
- GCLM (glutamate-cysteine ligase modifier subunit)
- GLS (glutaminase)
- MYBL1 (MYB proto-oncogene like 1)
- NEDD4 (NEDD4 E3 ubiquitin protein ligase)
- POMK (protein O-mannose kinase)
- SDC1 (syndecan 1)
- SERPINE1 (serpin family E member 1)
- SLC7A2 (solute carrier family 7 member 2)
- TMX1 (thioredoxin related transmembrane protein 1)
- ZMYND11 (zinc finger MYND-type containing 11)

Targets supported by HITS-CLIP, qCLASH (3):
- SLC35F5 (solute carrier family 35 member F5)
- RPN2 (ribophorin II)
- NADSYN1 (NAD synthetase 1)

Targets supported by HITS-CLIP, qPCR (1):
ID2

Targets supported by PAR-CLIP (818):
AAK1, AARS1, ABCA3, ABCB6, ABCF1, ABHD2, ABHD6, AC022137.3, ACADVL, ACIN1, ACTMAP, ACTN1, ACTR1B, ACVR1B, ADAM19, ADAMTS1, ADCY3, ADCY6, ADO, AGBL5, AGO1, AGPAT1, AHCYL1, AHDC1, AK2,
AKAP12, AKAP13, AKT1, ALAD, ALDH18A1, ALDH3B1, ALG11, ALG8, AMD1, ANAPC15, ANKRD10, ANKRD33B, ANKRD44, AP1M2, AP2A1, AP2M1, AP3D1, APC, APOL6, ARCN1, ARHGAP1, ARHGAP19, ARHGAP23, ARHGEF2, ARHGEF28,
ARID1A, ARID1B, ARK2N, ARL13B, ARL14EP, ARMC1, ARPC2, ARRB1, ARRB2, ARSJ, ASPH, ASXL2, ATF1, ATF6, ATG13, ATP13A2, ATP13A3, ATP6AP2, ATP6V1B2, ATP6V1C1, B4GALT1, BCAR3, BCL2L2, BCL7C, BCL9,
BCORL1, BDP1, BLOC1S5, BMPR1B, BORCS6, BRCC3, BRD2, BRD4, BRI3, BRMS1L, BSCL2, BTBD1, BTBD9, BUD23, C19orf47, C19orf48P, C1orf21, C1orf52, C3orf62, C6orf89, CACNA1H, CACUL1, CAD, CADM4, CAMK2N1,
CAMK4, CAP1, CAPN15, CAST, CBR1, CBX7, CCDC59, CCDC85C, CCDC9B, CCNF, CD226, CDK1, CDK16, CDK3, CDKN1B, CDS2, CDV3, CENPA, CEP20, CEP55, CES4A, CETN3, CFH, CGREF1, CHD4,
CHD6, CHERP, CHMP1A, CHPF2, CHST3, CHTF8, CIZ1, CLCN3, CLDN12, CLDND1, CLN8, CLPTM1, CLSPN, CLSTN1, CMIP, CNIH4, CNNM2, CNST, CNTFR, CNTNAP1, COL4A2, COL4A6, COLGALT1, COPS2, COPS7B,
CPAP, CPS1, CRAMP1, CREBBP, CRIM1, CSMD1, CSNK2A2, CSPG4, CST6, CSTF1, CTNNA1, CTSA, CUL9, CXXC1, CXXC4, CXXC5, CYB561, CYB561A3, CYB5D1, DAGLA, DAZAP2, DCAF1, DCAF7, DCAF8, DCTN3,
DCXR, DDA1, DDAH2, DDI2, DDIT3, DDX24, DDX5, DENND4B, DGCR8, DHRS2, DHX38, DHX8, DIAPH1, DIPK2A, DKC1, DLAT, DLG5, DMTF1, DMWD, DNAJB12, DNAJC27, DNAJC3, DNAL4, DNMT1, DOCK5,
DOHH, DOT1L, DPF2, DPYSL5, DTX3, DUSP4, DYRK1A, DYRK1B, EBPL, ECE1, EFNA2, EHMT2, EIF2AK2, EIF2B5, EIF3B, EIF3I, EIF4A3, EIF4EBP2, ELF4, ELL, ELOF1, ELOVL2, EMSY, ENSG00000111780, ENSG00000250644,
ENSG00000255730, ENTPD4, EPHB4, EPS8L2, ERF, ERI2, ERI3, ETFRF1, ETV5, EXOC5, EZR, F11R, FAM171B, FAM216A, FAM53C, FAM89B, FANCD2, FANCG, FARSA, FBXL18, FBXL19, FBXL6, FBXO34, FBXO42, FEM1A,
FEN1, FHIP2A, FIP1L1, FITM2, FKBP10, FKBP4, FMNL1, FOXA3, FOXK2, FXR1, FZR1, G3BP1, GABPB2, GABRQ, GALE, GALNS, GAREM2, GAS2L1, GATA2, GBA2, GFRA2, GGA1, GIGYF2, GNAI2, GNG12,
GNS, GON4L, GOT2, GRPEL1, GRWD1, GSE1, GTF2E1, GTSE1, GUF1, H6PD, HACD2, HDAC2, HDGF, HELZ2, HIRA, HLA-F, HMGCR, HMOX1, HNRNPA3, HNRNPH1, HNRNPR, HNRNPU, HNRNPUL1, HOXB3, HOXC5,
HOXD8, HSPBP1, HYPK, ICOSLG, IER5, IFI6, IFNLR1, IGF2, IGF2BP1, IGSF8, IKZF3, IL2RB, IL6R, IMP4, IMPDH1, INF2, INO80, INPP5E, INPP5F, INTS3, IPO7, IQSEC2, IRF1, IRF4, IRS1,
ISG15, ITPR3, ITPRIP, ITPRIPL2, IVD, IWS1, JMY, JOSD1, KAT6A, KDELR2, KDM3B, KHDRBS1, KIF18B, KIF1C, KIF4B, KIRREL1, KLF13, KMT2E, KPNA2, KPNA6, KRABD2, L3MBTL2, LAG3, LAMA1, LAMB3,
LAMTOR1, LAPTM4A, LARGE1, LCN2, LCN6, LMNB2, LMO7, LMTK2, LRP5, LRRC42, LSM2, LSM8, LSR, LTV1, LY6G5C, MADD, MANEA, MAP4, MAPKAPK2, MAPRE2, MARCKSL1, MARK2, MARK4, MARS1, MAST2,
MAST4, MBD3, MBD6, MCL1, MCM9, MEGF8, MEMO1, MEPCE, METTL16, MIB1, MICAL3, MICB, MICOS10, MINK1, MINPP1, MIS12, MITF, MLF2, MLPH, MOB1B, MON1A, MPDU1, MPDZ, MRM3, MRPL37,
MRPS18B, MSN, MTA2, MTHFD2, MTHFR, MTRNR2L1, MTRNR2L7, MTX1, MYC, MYH10, MYO18A, MYO9B, NAA20, NACA, NAP1L2, NAP1L4, NAXE, NCSTN, NDUFB4, NDUFB6, NDUFV3, NECAB3, NECTIN1, NFATC1, NFATC2,
NFIB, NFKB2, NFYC, NIBAN2, NID1, NISCH, NKPD1, NKRF, NME1-NME2, NMT1, NNT, NOL9, NPC1, NR6A1, NSD2, NSRP1, NUCLEOLIN, NUDT3, NUP153, NUP42, NUP58, OAZ2, OBI1, OCEL1, OGFR,
OLR1, OR51T1, OSBP, OTUD4, OTUD5, OTUD7B, PABPC3, PAF1, PAK2, PAK6, PARD6B, PARP9, PDAP1, PDCD11, PDCD2, PDCL, PDXK, PELO, PEX5, PFKFB4, PGD, PHF13, PHKG2, PI4K2A, PIK3R4,
PIM1, PIP4K2B, PIP4P2, PITPNC1, PKP3, PLAAT5, PLAU, PLCB3, PLCG2, PLEKHF2, PLEKHG2, PLEKHN1, PLK1, PLOD3, PLXNA1, PMS1, PNN, PNPLA6, PODXL, POGLUT1, POGZ, POLD2, POLR1A, POLR1B, PPID,
PPP1R18, PPP2R2A, PPP2R5D, PPP3R1, PPP4C, PQBP1, PRDX1, PREB, PRKCA, PRKCSH, PROCR, PRPF3, PRPF38B, PRRG4, PSENEN, PSMB6, PSMD3, PSME3, PSME3IP1, PTBP1, PTCD1, PTGFRN, PTK7, PTPN14, PTPRS,
PTPRU, PTTG1IP, PUS1, PXK, PYCR2, QSOX2, R3HDM2, R3HDM4, RAB14, RAB30, RAB3IP, RAB6B, RAD23B, RAP1GAP2, RAPGEF5, RARS2, RASSF3, RB1, RBM10, RBM42, RBPJ, RC3H1, RCC1, RDH10, RFFL,
RFTN1, RFX1, RGL2, RGP1, RHBDF1, RHEBL1, RHOV, RIC8A, RIMS3, RIOK3, RNF10, RNF139, RNF144A, RNF149, RNF19A, RNF214, RNF34, RNF40, RNF43, ROCK2, RPL11, RPL22, RPL23, RPL37, RPL9,
RPLP1, RPLP2, RPS19, RPS29, RPS6KA1, RPS8, RPS9, RRAGC, RRM2, RRP9, RSRC2, RTN2, RTN4R, RUSC2, SAFB, SALL1, SALL2, SAMM50, SARAF, SARDH, SBF1, SC5D, SCAF1, SCARB1, SCP2,
SDAD1, SDC3, SDHC, SEC24C, SEMA4B, SEMA4C, SEMA7A, SEPTIN8, SEPTIN9, SERINC1, SERINC2, SERINC3, SERTAD3, SETD1B, SF3B2, SFI1, SFT2D3, SH3BP5L, SH3TC1, SHANK3, SHCBP1, SHISA9, SHKBP1, SHROOM4, SIAH1,
SIGMAR1, SKI, SLC25A29, SLC25A33, SLC25A4, SLC29A1, SLC36A1, SLC38A7, SLC39A14, SLC41A1, SLC4A2, SLC52A2, SLC60A2, SLCO4A1, SMARCD2, SMC3, SMG5, SMG7, SMPD1, SMPD4, SMURF2, SNIP1, SNTB1, SOD2, SORBS3,
SPEN, SPIRE1, SPTLC2, SQSTM1, SRC, SRF, SRGN, SRP9, SRRD, SRSF2, SRSF6, ST3GAL1, STARD7, STAT6, STAU1, STEAP2, STK36, STK40, STRAP, STRN4, STT3B, SUPT6H, SV2A, SYNPO, SYT1,
SYT7, SZRD1, SZT2, TAB2, TACC3, TAF10, TAF15, TAF6L, TAF7, TAOK2, TAP2, TARDBP, TBC1D16, TBC1D22A, TBCC, TBCD, TBKBP1, TBL1X, TBR1, TCEAL3, TEC, TEX19, TEX2, TEX264, TGM2,
TGM6, THOC5, THOC6, TIFA, TIMM17A, TM7SF3, TMBIM1, TMED10, TMED9, TMEM123, TMEM129, TMEM141, TMEM209, TMEM222, TMEM41A, TMEM63B, TMEM64, TMEM9, TMOD3, TNC, TNFAIP3, TNRC6A, TOMM7, TOMM70, TOR3A,
TPD52, TPM3, TPR, TRAF3, TRAFD1, TRIM13, TRIM23, TRIM32, TRIM35, TRIM66, TRIP6, TRIT1, TRPV6, TRRAP, TSHZ1, TSPAN14, TSPAN17, TSPYL1, TTF1, TTLL12, TTPAL, TUBA1C, TUBGCP3, TUBGCP4, TUFM,
TXNL1, TXNRD1, TXNRD2, UBA52, UBALD2, UBAP1, UBAP2L, UBE2C, UBE2R2, UBR7, UGT8, UQCRC1, USP2, USP25, USP30, USP4, UTP3, UVRAG, VAPB, VCL, VEZF1, VPS37A, VPS37B, VPS72, WAC,
WBP2, WDR26, WDR43, WDR45B, WDR82, WNK2, WRAP73, XRCC6, YAP1, YARS2, YEATS2, YWHAB, YWHAG, YY1, ZBTB2, ZBTB38, ZBTB5, ZC3H12C, ZCCHC17, ZDHHC18, ZDHHC5, ZDHHC8, ZDHHC9, ZER1, ZFP30,
ZFR, ZHX1, ZKSCAN1, ZNF189, ZNF217, ZNF410, ZNF496, ZNF516, ZNF519, ZNF543, ZNF557, ZNF598, ZNF639, ZNF768, ZNF853, ZNF865, ZWINT, ZXDC

Targets supported by PAR-CLIP, RNA-Seq (6):
PDZD8, DUSP3, H3-3B, LIX1L, RAP2A, DCTN4

Targets supported by PAR-CLIP, qCLASH (1):
- RAB35 (RAB35, member RAS oncogene family)

Targets supported by RNA-Seq (14):
SIKE1 SHISAL1 KLF7 LBR NOPCHAP1 CRYBG1 SUMF1 DENND6A NBN NEK7 SLC7A1 TMEM183A KCTD16 FCF1

Targets supported by qCLASH (10):
CYP24A1 FAM241A H2BC8 HIC1 MT-ATP6 MT-CO1 PANK3 PCDHGA4 SELENOS TMEM256-PLSCR3
